Organism: Macaca mulatta
Source: Gene Ontology annotations
Aspect: biological process
Evidence codes: IEA electronic annotation

Genes annotated directly: involved in, IEA (5):
- CLU (clusterin)
- APOE (apolipoprotein E)
- CHRD (chordin)
- PRF1 (perforin 1)
- SNX33 (sorting nexin 33)

GO term: protein import
The targeting and directed movement of proteins into a cell or organelle. Not all import involves an initial targeting event.
Identifier: GO:0017038
Synonyms: protein uptake
Parent terms: is a protein transport
